single-stranded RNA binding
Schizosaccharomyces pombe, Gene Ontology annotations

Binding to single-stranded RNA.

Identifier: GO:0003727
Synonyms: ssRNA binding
Parent terms: is a RNA binding
Child terms with annotated genes: poly-pyrimidine tract binding (10); RNA strand annealing activity (2); RNA strand-exchange activity (1); poly-purine tract binding (10)
Aspect: molecular function
Evidence codes: IBA biological aspect of ancestor; IDA direct assay; IEA electronic annotation; NAS non-traceable author statement

Genes annotated directly (10):
- byr3 (translational activator, zf-CCHC type zinc finger protein): enables, IBA
- mcm4 (MCM DNA helicase complex subunit Mcm4): contributes to, IDA PMID:16829518
- dcp2 (mRNA-decapping complex catalytic subunit Dcp2): enables, IDA PMID:18280239
- SPOM_SPAC1F12.06C (DNA repair endonuclease): enables, IBA
- rrp6 (exosome 3'-5' exoribonuclease subunit Rrp6): enables, IBA
- clr4 (histone lysine H3-K9 methyltransferase (Suv39) Clr4): enables, IDA PMID:22727667; IEA
- mcm7 (DNA replication licensing factor Mcm7): contributes to, IDA PMID:16829518
- chp1 (heterochromatin (HP1) family chromodomain protein Chp1): enables, IDA PMID:22727667; IEA
- mcm6 (MCM DNA helicase complex subunit Mcm6): contributes to, IDA PMID:16829518
- ago1 (argonaute): enables, IDA (has input SO:0002022) PMID:24095277; IBA

Complexes and other annotated entities (3):
- DNA-directed RNA polymerase II complex: enables, NAS PMID:19458260
- Ribonuclease MRP complex: enables, NAS PMID:25401760
- SPT4-SPT5 transcription elongation factor complex: enables, NAS PMID:19460865

Further genes annotated to more specific terms (22):
crp79, dis32, lsm1, lsm2, lsm3, lsm5, lsm6, lsm7, mei2, nab2, nab3, nrd1, pab2, pabp, pan3, ppk26, prp2, rnp24, sce3, spo5, srp2, tif11
